Organism: Bos taurus
Source: Gene Ontology annotations
Aspect: biological process
Evidence codes: IEA electronic annotation; ISS sequence or structural similarity

Genes annotated directly (2):
- GDF15 (growth differentiation factor 15): involved in, IEA
- SOCS2 (suppressor of cytokine signaling 2): involved in, ISS

GO term: negative regulation of growth hormone receptor signaling pathway
Any process that decreases the rate, frequency or extent of the growth hormone receptor signaling pathway. The growth hormone receptor signaling pathway is the series of molecular signals generated as a consequence of growth hormone receptor binding to its physiological ligand.
Identifier: GO:0060400
Synonyms: negative regulation of growth hormone receptor signalling pathway
Parent terms: is a negative regulation of signal transduction; is a regulation of growth hormone receptor signaling pathway
Regulates: negatively regulates growth hormone receptor signaling pathway
